B cell, Stomach, Gastric Cancer
Homo sapiens, CellMarker 2.0

Cell Ontology: CL:0000236
Papers: Single-Cell Genomic Characterization Reveals the Cellular Reprogramming of the Gastric Tumor Microenvironment. Clinical cancer research : an official journal of the American Association for 2020 (PMID 32060101) | Dissecting the Single-Cell Transcriptome Network Underlying Gastric Premalignant Lesions and Early Gastric Cancer. Cell reports 2019 (PMID 31067475) | Latency-associated Peptide Identifies Immunoevasive Subtype Gastric Cancer With Poor Prognosis and Inferior Chemotherapeutic Responsiveness. Annals of surgery 2020 (PMID 32511132) | Immune Landscape of Gastric Carcinoma Tumor Microenvironment Identifies a Peritoneal Relapse Relevant Immune Signature. Frontiers in immunology 2021 (PMID 34054812) | A Dynamic Transcriptome Map of Different Tissue Microenvironment Cells Identified During Gastric Cancer Development Using Single-Cell RNA Sequencing. Frontiers in immunology 2021 (PMID 34745098) | Single-cell RNA sequencing reveals a pro-invasive cancer-associated fibroblast subgroup associated with poor clinical outcomes in patients with gastric cancer. Theranostics 2022 (PMID 34976204)
Tissue: Stomach
Condition: Gastric Cancer

Marker genes (38):
- JCHAIN (joining chain of multimeric IgA and IgM): reported as IGJ; experiment (PMID 34745098)
- TNFRSF17 (TNF receptor superfamily member 17): experiment (PMID 34054812)
- BCL11A (BCL11 transcription factor A): experiment (PMID 34054812)
- HLA-DOB (major histocompatibility complex, class II, DO beta): experiment (PMID 34054812)
- PNOC (prepronociceptin): experiment (PMID 34054812)
- IGKC (immunoglobulin kappa constant): experiment (PMID 34054812)
- FAM30A (family with sequence similarity 30 member A): reported as KIAA0125; experiment (PMID 34054812)
- FCRL2 (Fc receptor like 2): experiment (PMID 34054812)
- DTNB (dystrobrevin beta): experiment (PMID 34054812)
- GLDC (glycine decarboxylase): experiment (PMID 34054812)
- GNG7 (G protein subunit gamma 7): experiment (PMID 34054812)
- CD19 (CD19 molecule): experiment (PMID 31067475, 32060101, 32511132, 34054812, 34976204)
- CR2 (complement C3d receptor 2): experiment (PMID 34054812)
- ABCB4 (ATP binding cassette subfamily B member 4): experiment (PMID 34054812)
- QRSL1 (glutaminyl-tRNA amidotransferase subunit QRSL1): experiment (PMID 34054812)
- COCH (cochlin): experiment (PMID 34054812)
- MZB1 (marginal zone B and B1 cell specific protein): experiment (PMID 34745098)
- IGHA1 (immunoglobulin heavy constant alpha 1): experiment (PMID 34054812)
- CD79: experiment (PMID 32060101)
- IGL (immunoglobulin lambda locus): experiment (PMID 34054812)
- CD79A (CD79a molecule): experiment (PMID 31067475, 34745098)
- BLNK (B cell linker): experiment (PMID 34054812)
- SPIB (Spi-B transcription factor): experiment (PMID 34054812)
- OSBPL10 (oxysterol binding protein like 10): experiment (PMID 34054812)
- IGHG1 (immunoglobulin heavy constant gamma 1 (G1m marker)): experiment (PMID 34054812)
- BLK (BLK proto-oncogene, Src family tyrosine kinase): experiment (PMID 34054812)
- CD72 (CD72 molecule): experiment (PMID 34054812)
- CCR9 (C-C motif chemokine receptor 9): experiment (PMID 34054812)
- SCN3A (sodium voltage-gated channel alpha subunit 3): experiment (PMID 34054812)
- IGHM (immunoglobulin heavy constant mu): experiment (PMID 34054812)
- BACH2 (BACH transcriptional regulator 2): experiment (PMID 34054812)
- MICAL3 (microtubule associated monooxygenase, calponin and LIM domain containing 3): experiment (PMID 34054812)
- SLC15A2 (solute carrier family 15 member 2): experiment (PMID 34054812)
- MS4A1 (membrane spanning 4-domains A1): experiment (PMID 32060101, 34054812)
- MEF2C (myocyte enhancer factor 2C): experiment (PMID 34054812)
- TCL1A (TCL1 family AKT coactivator A): experiment (PMID 34054812)
- DERL3 (derlin 3): experiment (PMID 34745098)
- IGLL5 (immunoglobulin lambda like polypeptide 5): experiment (PMID 34745098)
